GO term: negative regulation of erythrocyte differentiation
Species: Homo sapiens
Database: Gene Ontology annotations
Description: Any process that stops, prevents, or reduces the frequency, rate or extent of erythrocyte differentiation.
Identifier: GO:0045647
Synonyms: down regulation of erythrocyte differentiation; down-regulation of erythrocyte differentiation; downregulation of erythrocyte differentiation; negative regulation of RBC differentiation; negative regulation of red blood cell differentiation
Parent terms: is a negative regulation of myeloid cell differentiation; is a regulation of erythrocyte differentiation
Regulates: negatively regulates erythrocyte differentiation
Aspect: biological process
Evidence codes: IDA direct assay; IEA electronic annotation; IMP mutant phenotype; ISS sequence or structural similarity

Genes annotated directly (7):
- HSPA9 (heat shock protein family A (Hsp70) member 9): involved in, IMP PMID:21123823
- ZFP36L1 (ZFP36 like 1 zinc finger CCCH-type): involved in, IDA PMID:20702587
- KLF13 (KLF transcription factor 13): involved in, IEA
- MAFB (MAF bZIP transcription factor B): involved in, IDA PMID:8620536
- LDB1 (LIM domain binding 1): involved in, ISS; IEA
- HOXA5 (homeobox A5): involved in, IDA PMID:10397719
- ZFP36 (ZFP36 zinc finger CCCH-type): involved in, IDA PMID:20702587
